microRNA set: removal of superoxide radicals
Species: Homo sapiens
Database: miEAA, miRPathDB GO Biological process mature

microRNAs (4):
hsa-miR-203a-3p, hsa-miR-200c-3p, hsa-miR-490-5p, hsa-miR-153-3p
